ABCC12 (Homo sapiens): relations recorded in curated interaction databases

ABCC12 interacts with ABCC11 (BioGRID) [PMID 33961781]; CLUH (BioGRID) [PMID 33961781]; NCL (IntAct/BioGRID) [PMID 30021884]; NPAS3 (BioGRID) [PMID 33961781]; SHTN1 (BioGRID) [PMID 33961781]; TPR (IntAct/BioGRID) [PMID 30021884]; VCPIP1 (IntAct/BioGRID) [PMID 19615732].